Compound: triflupromazine
Species: Homo sapiens
Database: DSigDB
Evidence: approved drug, PubChem bioassay activity

Targets (5):
- CYP1A2 (cytochrome P450 family 1 subfamily A member 2)
- DRD2 (dopamine receptor D2)
- TP53 (tumor protein p53): Potency 12.5893 uM
- CYP2D6 (cytochrome P450 family 2 subfamily D member 6 (gene/pseudogene)): Potency 0.3981 uM; Potency 0.7943 uM
- DRD1 (dopamine receptor D1): Potency 1.2589 uM
